GO0004004 atp dependent rna helicase activity
Homo sapiens, miEAA, miRWalk GO mature

microRNAs (73):
- hsa-miR-324-3p
- hsa-miR-505-3p
- hsa-miR-629-3p
- hsa-miR-222-3p
- hsa-miR-361-5p
- hsa-miR-93-3p
- hsa-miR-99a-5p
- hsa-miR-27b-3p
- hsa-miR-192-5p
- hsa-miR-1-3p
- hsa-miR-25-3p
- hsa-let-7c-5p
- hsa-miR-615-3p
- hsa-miR-30a-5p
- hsa-miR-21-5p
- hsa-miR-98-5p
- hsa-miR-500a-5p
- hsa-miR-484
- hsa-miR-1180-3p
- hsa-miR-744-5p
- hsa-let-7a-5p
- hsa-miR-320b
- hsa-miR-1260b
- hsa-let-7b-5p
- hsa-miR-205-5p
- hsa-miR-941
- hsa-miR-423-3p
- hsa-miR-193b-3p
- hsa-miR-18a-3p
- hsa-miR-30b-5p
- hsa-miR-26b-5p
- hsa-miR-99b-5p
- hsa-miR-340-5p
- hsa-miR-149-5p
- hsa-miR-421
- hsa-miR-93-5p
- hsa-miR-877-3p
- hsa-miR-128-3p
- hsa-miR-92a-3p
- hsa-miR-16-5p
- hsa-let-7e-5p
- hsa-miR-181a-5p
- hsa-miR-10a-5p
- hsa-miR-331-3p
- hsa-miR-505-5p
- hsa-miR-200b-3p
- hsa-miR-124-3p
- hsa-miR-130b-5p
- hsa-miR-335-5p
- hsa-miR-935
- hsa-miR-23b-3p
- hsa-miR-24-3p
- hsa-miR-18a-5p
- hsa-miR-215-5p
- hsa-miR-30c-5p
- hsa-miR-183-5p
- hsa-miR-20a-5p
- hsa-miR-23a-3p
- hsa-miR-769-5p
- hsa-miR-320a-3p
- hsa-miR-324-5p
- hsa-miR-15b-5p
- hsa-miR-328-3p
- hsa-miR-1229-3p
- hsa-miR-130b-3p
- hsa-miR-92b-3p
- hsa-miR-34a-5p
- hsa-miR-186-5p
- hsa-miR-197-3p
- hsa-miR-106b-5p
- hsa-miR-29c-3p
- hsa-miR-100-5p
- hsa-miR-423-5p
